Organism: Homo sapiens
Source: Enrichr library ENCODE TF ChIP-seq 2015
Set type: target genes near binding peaks of a transcription factor in ChIP experiments
Resource: http://genome.ucsc.edu/ENCODE/downloads.html

Genes (2611):
AAGAB, AAK1, AARD, AARS1, AARS2, AARSD1, AASDH, AASS, ABAT, ABCA17P, ABCA5, ABCA7, ABCF3, ABHD12, ABHD13, ABHD17A, ABI2, ABT1, ACAD9, ACBD3, ACBD5, ACBD6, ACCS, ACER2, ACLY,
ACOX1, ACP2, ACSF3, ACSL3, ACTL6B, ACTR2, ACTR6, ADAM19, ADAM22, ADAMTS16, ADARB2, ADAT1, ADAT2, ADCK1, ADCK5, ADGRA1, ADGRV1, ADHFE1, ADIPOR2, ADNP2, ADRM1, ADSL, AFF1, AFF4, AFMID,
AFTPH, AGFG1, AHCYL1, AIFM1, AK7, AKAP12, AKAP13, AKAP17A, AKIRIN1, AKIRIN2, AKR1A1, AKR1E2, AKT2, AKTIP, ALAD, ALDH1A3, ALDH2, ALDH4A1, ALDH6A1, ALDH7A1, ALG10B, ALG5, ALG6, ALG8, ALKAL1,
ALKBH3, ALOX15, AMDHD1, AMFR, AMOTL1, AMOTL2, ANAPC10, ANAPC13, ANGEL1, ANKIB1, ANKMY2, ANKRD13A, ANKRD13D, ANKRD26, ANKRD30BL, ANKRD40, ANKRD45, ANKRD46, ANKRD50, ANKS3, ANO3, ANO5, ANTKMT, AOPEP, AP2M1,
AP3B1, AP3B2, AP4E1, AP5M1, AP5S1, APBB2, APH1A, API5, APLF, APMAP, APPL1, APPL2, ARAF, ARFGAP3, ARFGEF2, ARHGEF19, ARHGEF26, ARHGEF39, ARID3B, ARIH1, ARL3, ARL4A, ARL5A, ARL6, ARMC3,
ARMH3, ARPC1B, ARPC4, ARPC4-TTLL3, ARPC5L, ARRB2, ARSD, ARV1, ASAH2B, ASB16, ASB16-AS1, ASB6, ASCC3, ASF1A, ASH1L, ATAD2, ATE1, ATF4, ATF7, ATG101, ATG13, ATG14, ATG16L1, ATG16L2, ATG4C,
ATL2, ATMIN, ATP11B, ATP1A1-AS1, ATP1B1, ATP5F1D, ATP5F1E, ATP5MC3, ATP5PD, ATP6V0A1, ATP6V0B, ATP6V0C, ATP6V0D1, ATP6V1B2, ATP6V1C1, ATP6V1G1, ATP6V1G2, ATP6V1H, ATP8A1, ATPSCKMT, ATRIP, ATXN1, ATXN2, ATXN7L2, AVL9,
AXL, AZI2, B3GALNT2, B3GLCT, B3GNT4, B3GNT7, BACE1, BAG4, BAGE, BAGE2, BAGE3, BAGE4, BAGE5, BATF2, BAX, BBS1, BBS12, BBS4, BBS5, BCAR3, BCAT2, BCCIP, BCKDHB, BCL6, BCL7C,
BCL9, BCRP2, BDNF, BEND3, BET1, BEX1, BFAR, BIK, BIN1, BIRC5, BIRC6, BLOC1S1, BLOC1S1-RDH5, BLOC1S2, BLOC1S5, BLOC1S5-TXNDC5, BLOC1S6, BLVRA, BLVRB, BMF, BMP4, BMP8B, BMS1P4, BOLL, BRAT1,
BRD9, BRWD1, BSCL2, BSDC1, BTBD1, BTG3, BUD13, BUD23, BUD31, BZW1, BZW2, C10orf88, C11orf68, C12orf60, C16orf95, C17orf75, C18ORF21, C19orf53, C1orf162, C1orf52, C1orf94, C21orf58, C21orf91, C2CD3, C2CD4A,
C2CD5, C2orf42, C3orf52, C7orf57, CA12, CADM1, CAGE1, CALB1, CALM1, CALM2, CALML3, CALR3, CAMK1D, CAMK2G, CAMLG, CAMSAP3, CAND2, CAP1, CAPN6, CAPS2, CAPZA2, CASKIN1, CASP3, CATSPER2P1, CBX3,
CBY1, CCAR2, CCDC121, CCDC122, CCDC126, CCDC13, CCDC138, CCDC150, CCDC163, CCDC167, CCDC169, CCDC169-SOHLH2, CCDC170, CCDC175, CCDC184, CCDC186, CCDC28A, CCDC32, CCDC39, CCDC40, CCDC47, CCDC63, CCDC71L, CCDC77, CCDC83,
CCDC85C, CCDC88A, CCDC88C, CCDC9, CCL2, CCN1, CCN2, CCNA2, CCND1, CCNG2, CCNO, CCNT2, CCPG1, CCT5, CD164, CD2AP, CD320, CD47, CDC20B, CDC26, CDC37L1, CDC40, CDC42EP3, CDC42SE2, CDCA7L,
CDH10, CDIN1, CDIPT, CDK12, CDK4, CDK5RAP1, CDK6, CDKL2, CDKN2AIP, CDO1, CDON, CDS2, CDT1, CEBPA, CELF4, CELSR3, CENPE, CENPL, CENPP, CENPU, CEP104, CEP162, CEP19, CEP20, CEP295,
CEP44, CEP70, CEP76, CEP83, CERCAM, CERS6, CETN2, CFAP210, CFAP221, CFAP251, CFAP263, CFAP410, CFAP43, CFAP45, CFAP52, CFAP53, CFAP74, CFAP77, CFAP90, CFAP91, CFDP1, CGREF1, CGRRF1, CHCHD5, CHD7,
CHD9, CHDH, CHMP1B, CHMP6, CHN1, CHST11, CHTF8, CHUK, CIAPIN1, CIBAR1, CILK1, CIP2A, CIRSR, CIT, CITED2, CKLF, CKLF-CMTM1, CKS1B, CLASP1, CLASP2, CLASRP, CLCN6, CLDN1, CLDN12, CLDN23,
CLDN4, CLDN9, CLHC1, CLINT1, CLK1, CLMP, CLN8, CLPX, CLTA, CLTC, CLU, CMC1, CMC2, CMTM8, CNKSR2, CNKSR3, CNOT1, CNOT11, CNOT6, CNOT7, CNTNAP2, COA3, COG2, COG3, COL11A1,
COLEC12, COMMD2, COMMD3, COMMD3-BMI1, COMMD4, COMMD6, COMMD8, COPB2, COPS2, COPS4, COPS5, COPS9, COQ10A, COQ5, COQ8B, COQ9, CORO1C, COX10, COX16, COX5A, CPE, CPEB3, CPLANE2, CPNE4, CPOX,
CPSF1, CPSF2, CPSF4, CPVL, CRBN, CREB1, CREG2, CRK, CRYAB, CRYBB2P1, CRYBG2, CRYL1, CSNK2A1, CSPP1, CSTB, CTAGE1, CTAGE7P, CTF1, CTH, CTNNA1, CTNNB1, CTR9, CTSA, CTSC, CTSD,
CTSH, CTSZ, CTU2, CUL2, CUL4A, CUL9, CUTA, CUTC, CUZD1, CWC25, CWC27, CXADR, CXorf58, CXXC4, CYB561D1, CYB561D2, CYB5B, CYP2U1, CYP4V2, CYREN, CYRIB, CYYR1, CZIB, DAP3, DARS2,
DBP, DBT, DCAF1, DCAF10, DCAF11, DCBLD1, DCK, DCLK1, DCLRE1B, DCP1A, DCP1B, DCPH1, DCTN5, DCTN6, DCTPP1, DCUN1D4, DDIAS, DDIT3, DDIT4, DDX1, DDX18, DDX19A, DDX41, DDX5, DDX51,
DDX54, DDX55, DDX60, DECR1, DEDD, DEF8, DEFB123, DEK, DENND2C, DENND5A, DEPDC1B, DEPDC5, DET1, DFFB, DGAT2, DHCR7, DHDDS, DHDH, DHFR2, DHX33, DHX40, DHX8, DIAPH1, DIAPH3, DICER1,
DIP2B, DISP2, DISP3, DIXDC1, DKK1, DLD, DLST, DMTF1, DNAAF10, DNAAF11, DNAAF8, DNAH10, DNAH12, DNAH14, DNAH6, DNAJB14, DNAJB2, DNAJC10, DNAJC16, DNAJC24, DNAJC25, DNAJC25-GNG10, DNAJC27, DNAJC27-AS1, DNAJC28,
DNAJC3, DNAL1, DNER, DNHD1, DNMT1, DNMT3A, DOCK7, DOHH, DPEP3, DPH6, DPM1, DPP9, DPY19L4, DPYD, DPYSL3, DR1, DRAM1, DRAP1, DRG1, DRG2, DSTN, DSTYK, DTD1, DTL, DTWD1,
DTYMK, DUS1L, DUSP15, DUSP6, DVL2, DXO, DYDC1, DYDC2, DYNLL2, DYNLRB2, DYRK3, DZIP1, E2F5, ECD, ECEL1P2, ECHDC3, EDC3, EDEM3, EDRF1, EED, EEF1A1, EEF1AKMT2, EEF1D, EFCAB10, EFCAB14,
EFCAB7, EFHC1, EFL1, EGR4, EI24, EID3, EIF1AD, EIF1B, EIF2AK2, EIF2B1, EIF2D, EIF3A, EIF3E, EIF3J, EIF3M, EIF4A2, EIF4G2, EIF5A2, ELAPOR2, ELF3, ELL2, ELMOD2, ELOVL1, ELOVL2, ELOVL3,
ELOVL7, EMC1, EMC10, EMC3, EMC4, EMG1, EMX2, ENDOD1, ENDOG, ENDOV, ENPP1, ENPP4, ENSA, ENTPD4, ENTPD6, EP400, EPB41L2, EPB41L3, EPB41L4A, EPB41L4A-AS1, EPB41L4A-DT, EPB41L5, EPCAM, EPCIP-AS1, EPHB2,
EPN1, ERBB3, ERCC5, ERCC6L2-AS1, ERGIC1, ERMARD, ERMP1, ERP44, ERRFI1, ESCO1, ESRP1, ESYT1, ETF1, ETFA, ETFRF1, ETNK1, EVA1C, EWSR1, EXD2, EXD3, EXO1, EXOC2, EXOC5, EXOC8, EXOSC1,
EXOSC4, EXOSC6, EYA3, EZR, F2RL1, F5, FAABTP, FAAH, FABP5P3, FAHD1, FAIM, FAM110A, FAM111A, FAM114A2, FAM120B, FAM133B, FAM135A, FAM149B1, FAM168A, FAM169A, FAM181B, FAM184B, FAM201A, FAM20B, FAM221A,
FAM234B, FAM3C, FAM43A, FAM47E-STBD1, FAM50B, FAM76B, FAM8A1, FAN1, FANCD2, FANCI, FARP1, FASTKD5, FBXL20, FBXL9P, FBXO10, FBXO15, FBXO16, FBXO32, FBXO33, FBXO34, FBXO42, FBXO44, FBXW11, FBXW2, FBXW5,
FBXW8, FBXW9, FCHO2, FCSK, FEM1B, FEM1C, FGF5, FHIT, FIGNL1, FKBP3, FLACC1, FLCN, FLJ33065, FLJ34208, FLJ37035, FLJ40852, FLJ42393, FLJ45983, FLVCR1-DT, FLYWCH1, FMR1, FNDC3A, FNDC3B, FNDC4, FNIP2,
FNTA, FOS, FOSL1, FOSL2, FOXA3, FOXB2, FOXO3, FOXRED2, FPGT, FPGT-TNNI3K, FRA10AC1, FRAT1, FRAT2, FRG1, FRMD6-AS1, FRMPD4, FSIP1, FUS, FUZ, FXR2, FXYD5, FYRD1, FZD1, FZD3, G3BP2,
G6PC3, GAB1, GABARAPL1, GADD45G, GAK, GALK2, GALNT10, GALNT12, GALNT14, GALNT18, GAPDHS, GAPVD1, GARS1, GAS5, GATC, GBA1, GBA2, GCDH, GCNT2, GDNF, GEMIN5, GEMIN7, GET3, GET4, GFOD2,
GGA2, GGACT, GGN, GGT7, GIN1, GINM1, GINS2, GIPC1, GJA3, GK5, GLA, GLB1L, GLE1, GLI4, GLIPR1L2, GLRA3, GMDS, GMNN, GMPS, GNAL, GNB1L, GNB2, GNG3, GNL3, GNPTAB,
GNPTG, GNS, GOLGA1, GOLGA5, GOLT1B, GOT1L1, GPAM, GPAT4, GPATCH2, GPATCH8, GPCPD1, GPR108, GPR37, GPR39, GPR83, GPSM2, GPX1, GRAMD1C, GRB14, GRHPR, GRIPAP1, GRK3, GRN, GSR, GSTCD,
GSTK1, GSTP1, GTF2E2, GTF2F2, GTF2H5, GTF2I, GTPBP1, GTPBP10, GUCY1B1, GUK1, GUSB, GYS1, H2AC20, H2AZ2, H2BC15, H2BC17, H2BC21, H2BC7, H3-3B, H3C11, H4C11, H4C12, H4C13, H4C16, H4C2,
H4C3, H4C4, H4C6, H4C8, H4C9, HADH, HADHA, HADHB, HAGH, HAP1, HAS2-AS1, HASPIN, HAUS4, HAUS5, HAUS8, HBS1L, HCG25, HDAC1, HDAC2, HDAC3, HDHD5, HEATR5A, HEBP2, HELQ, HERPUD2,
HEXA, HEXA-AS1, HIBADH, HIF1AN, HIGD2B, HILPDA, HIVEP2, HLCS, HM13, HMGA1, HMSD, HNRNPD, HNRNPR, HNRNPUL2, HNRNPUL2-BSCL2, HP1BP3, HPCAL4, HPS1, HPS3, HPS4, HPS5, HS3ST4, HSD17B14, HSDL2, HSF2BP,
HSPA13, HSPA4L, HSPA5, HSPA9, HSPD1, HSPE1, HSPE1-MOB4, HSPG2, HUS1, HVCN1, HYCC2, IBA57, ID1, ID2, IDE, IDH3B, IDNK, IER5L, IFFO1, IFFO2, IFI30, IFT20, IFT52, IFT56, IFT70B,
IGF2R, IGHMBP2, IGSF21, IKBKB, IKZF3, IL15, IL17RC, IL1RAP, IL1RAPL2, ILKAP, IMMP2L, IMPACT, INAVA, INCA1, ING4, INIP, INO80B, INO80B-WBP1, INO80C, INPP5J, INSYN2B, INTS1, INTS10, INTS12, IP6K1,
IP6K2, IPPK, IQCE, IQCF4P, IQCH, IQGAP2, IRAG1-AS1, IRF2BPL, IRF9, IRS2, ISM1, ISM2, ISOC2, IST1, ITPKC, ITPR1, ITSN1, IZUMO4, JADE1, JAGN1, JAKMIP2, JMJD1C, JOSD2, JPX, JUND,
KANK2, KANSL3, KAT6A, KAT8, KATNAL1, KATNBL1, KAZALD1, KAZN, KCNAB2, KCND1, KCNG3, KCNH1, KCNJ6, KCNK6, KCNV1, KCTD10, KCTD11, KCTD13, KCTD18, KCTD2, KCTD5, KCTD6, KDELR2, KDF1, KDM3A,
KDM3B, KEAP1, KHDRBS1, KIAA0232, KIAA0319, KIAA0586, KIAA0753, KIAA1217, KICS2, KIF16B, KIF18A, KIF22, KIF2A, KIF3B, KIF5A, KIF9, KIRREL2, KLC4, KLHDC10, KLHDC2, KLHDC9, KLHL11, KLHL12, KLHL18, KLHL23,
KLHL3, KLHL9, KLLN, KMT2E, KMT2E-AS1, KPNA5, KPNB1, KRAS, KRI1, KRT10-AS1, KRT18, KRT19, KRTAP6-3, KTN1-AS1, L2HGDH, L3MBTL3, LACTB, LAMC1, LAMP1, LAMTOR2, LAPTM4A, LARP1B, LARP4, LARS2, LATS1,
LATS2, LCA5, LDAF1, LDAH, LEMD3, LEO1, LETM1, LGALSL, LHFPL2, LHFPL3, LIG4, LIN52, LIN54, LIN7C, LINC00526, LMAN2, LMBRD2, LMTK2, LNP1, LNPEP, LOC100127983, LOC100128071, LOC100128164, LOC100128252, LOC100128788,
LOC100128822, LOC100129716, LOC100130581, LOC100130855, LOC100131067, LOC100131496, LOC100131564, LOC100132356, LOC100134229, LOC100271836, LOC100287015, LOC100288069, LOC100288123, LOC100288432, LOC100288842, LOC100288846, LOC100289361, LOC100294362, LOC100302401, LOC100505676, LOC100505783, LOC100506012, LOC100506713, LOC100506844, LOC100507217,
LOC100507240, LOC100507266, LOC100507466, LOC100507557, LOC100507589, LOC100630918, LOC100859930, LOC144486, LOC145783, LOC147727, LOC202781, LOC221442, LOC254099, LOC283050, LOC284385, LOC284801, LOC285375, LOC338739, LOC339290, LOC389705, LOC400604, LOC401074, LOC401431, LOC402160, LOC439990,
LOC440356, LOC440944, LOC442421, LOC644246, LOC645431, LOC645513, LOC646168, LOC646851, LOC678655, LOC728066, LOC728743, LOC730091, LOC730102, LOC731223, LOC80054, LOXL1, LPAR1, LPAR3, LPCAT4, LPP, LRCH4, LRP12, LRPAP1, LRPPRC, LRRC41,
LRRC4C, LRRC55, LRRC57, LRRC59, LRRC61, LRRC8C-DT, LRRIQ3, LRRN1, LSG1, LSM14B, LSM5, LSS, LTA4H, LTN1, LUC7L2, LYPLA2, LYRM9, LYSMD3, LZTFL1, MACC1, MACROH2A1, MAD1L1, MADD, MAF1, MAGEL2,
MAGOHB, MAGT1, MALAT1, MAML3, MAN1A2, MAN1B1, MAN2B1, MAN2C1, MANSC1, MAP3K13, MAP3K5, MAPK1IP1L, MAPT, MARCHF5, MARCHF6, MARCHF7, MARCHF8, MAT1A, MAT2A, MAU2, MAVS, MBD3, MBD4, MBD5, MBD6,
MBOAT1, MBTD1, MBTPS2, MC1R, MCAT, MCCC1, MCM10, MCM4, MCM7, MCOLN1, MCPH1, MDC1, MDFI, MDGA1, MDM2, MDM4, MDN1, MDP1, MEAF6, MED12L, MED18, MED23, MED28, MED9, METAP1,
METAP1D, METTL1, METTL15, METTL25, METTL5, METTL6, MFAP3, MGARP, MGRN1, MGST3, MICOS10, MICOS10-NBL1, MIEN1, MIMS1, MINDY1, MINDY4, MIOS, MIPEP, MIPOL1, MIR1260B, MIR1292, MIR1538, MIR1539, MIR193A, MIR210HG,
MIR212, MIR3175, MIR3613, MIR3939, MIR4453HG, MIR4515, MIR4521, MIR4651, MIR4683, MIR4741, MIR4785, MIR769, MIR935, MISO1, MITD1, MKLN1, MKX, MLF1, MLLT10, MLLT10P1, MLNR, MLST8, MLYCD, MMAA, MMAB,
MMACHC, MMP17, MMP19, MMP2, MMP9, MNAT1, MNS1, MNT, MOB1B, MOB3A, MOCS3, MOXD1, MPST, MPZL3, MRM3, MRPL1, MRPL15, MRPL18, MRPL21, MRPL3, MRPL30, MRPL34, MRPL36, MRPL39, MRPL40,
MRPL43, MRPL44, MRPL45P2, MRPL46, MRPL52, MRPL58, MRPS11, MRPS14, MRPS15, MRPS17, MRPS18C, MRPS21, MRPS23, MRPS24, MRPS27, MRPS33, MRPS35, MRTFA, MRTFB, MRTO4, MSH2, MSX1, MT1E, MT2A, MTCH1,
MTERF1, MTERF3, MTERF4, MTF2, MTHFR, MTHFSD, MTIF3, MTMR14, MTMR7, MTMR9, MUL1, MYCBP2, MYL12A, MYL12B, MYLK3, MYO1D, MYO5C, MYO9B, N4BP3, NAA20, NAA25, NAA50, NABP1, NAE1, NAGPA,
NANP, NANS, NAPA, NAT10, NBPF1, NCAM1, NCAM2, NCAPH2, NCBP3, NCKAP1, NCKIPSD, NCOA3, NCOR1, NCR3LG1, NCSTN, NDFIP1, NDRG1, NDST2, NDUFA10, NDUFAB1, NDUFAF1, NDUFAF6, NDUFB1, NDUFB3, NDUFS4,
NDUFS7, NEAT1, NEBL, NECAB1, NECAP1, NEDD1, NELFA, NEMP2, NEURL2, NEUROG1, NEXN, NFAT5, NFATC2, NFATC4, NFIA, NFKB2, NFKBIL1, NFS1, NFU1, NFYA, NHLRC1, NHLRC3, NID1, NIF3L1, NIPBL,
NIPSNAP2, NIT1, NIT2, NKIRAS1, NLE1, NLN, NME1, NME1-NME2, NME5, NME6, NMNAT1, NMRK2, NOCT, NOL10, NOL8, NOL9, NOLC1, NOP10, NOP56, NOTCH2NLA, NOXA1, NPC1, NPHP1, NPHP4, NPLOC4,
NPM2, NR3C2, NR4A2, NR4A3, NR6A1, NRAS, NRBF2, NRCAM, NRF1, NRIP3, NRON, NRP1, NSL1, NSMCE2, NSMCE3, NSUN6, NT5C2, NTRK2, NUCKS1, NUCLEOLIN, NUDCD3, NUDT2, NUDT21, NUDT5, NUDT6,
NUDT9, NUFIP1, NUP107, NUP133, NUP153, NUP210, NUP50, NUP54, NUTF2, NWD2, NXPH3, OAZ2, OBI1, OCIAD2, ODR4, OGA, OGDH, OGFOD3, OGFRL1, OGT, OLFML2B, OPA1, ORC2, ORMDL1, OSBPL11,
OSBPL1A, OSER1, OTOP1, OTUD7B, OXR1, OXSR1, P2RY1, P3H4, PACRGL, PACS2, PACSIN3, PAF1, PAFAH1B3, PAG1, PAICS, PAIP2, PAK1IP1, PALB2, PALS1, PANK3, PARK7, PARN, PARP16, PARS2, PATL1,
PATZ1, PBRM1, PBX4, PCBP1-AS1, PCBP2, PCCA, PCED1A, PCGF6, PCID2, PCIF1, PCLO, PCYOX1L, PCYT1A, PDCD2, PDCL, PDCL3, PDE5A, PDE8A, PDIA3, PDIK1L, PDLIM5, PDP1, PDS5A, PDS5B, PDXDC1,
PDXDC2P, PEBP1, PECR, PELI2, PEMT, PEX14, PEX3, PEX39, PFDN2, PFDN4, PFKFB2, PFN2, PGAM1, PGAP2, PGM2, PGS1, PHAF1, PHB2, PHETA1, PHF13, PHF21A, PHLDA1, PHOSPHO2, PHOSPHO2-KLHL23, PHRF1,
PHTF2, PHYH, PI16, PI4K2B, PI4KA, PIERCE2, PIF1, PIGC, PIGG, PIGO, PIGV, PIK3CA, PIK3R3, PIK3R4, PILRB, PIM1, PIM2, PIP4K2B, PIP5K1A, PIPOX, PKIA, PKM, PKNOX1, PKP3, PLAAT1,
PLAGL2, PLEKHA7, PLEKHB1, PLEKHD1, PLEKHF2, PLEKHG6, PLEKHM3, PLEKHO1, PLIN5, PLK1, PLK3, PLPP1, PLPP6, PLS1, PMAIP1, PMM1, PMS1, PMVK, PNKP, PNN, POFUT1, POFUT3, POGZ, POLA2, POLDIP2,
POLE4, POLG, POLQ, POLR1A, POLR1B, POLR2A, POLR2D, POLR2I, POLR2J4, POLR2K, POLR2L, POLR3E, POP1, POR, PPA1, PPAT, PPCS, PPFIBP1, PPIB, PPID, PPIL3, PPIL4, PPL, PPM1D, PPM1E,
PPP1CB, PPP1R12B, PPP1R13L, PPP1R15B, PPP1R8, PPP1R9A, PPP2CA, PPP3CB, PPP3CC, PPP4C, PPP4R1, PPP4R3B, PPP5C, PPP6C, PPY2P, PQBP1, PRDM10, PRDM10-DT, PRDM4, PRDX2, PREPL, PREX2, PRKAB2, PRKACB, PRKAR1A,
PRKAR2B, PRKCB, PRKCH, PRKCI, PRKCSH, PRKD2, PRKDC, PRKRA, PRKY, PRMT7, PROCA1, PROM1, PRORSD1P, PRPF19, PRPF3, PRPF38B, PRR14L, PRTG, PRXL2B, PSD3, PSEN2, PSIP1, PSMA7, PSMB1, PSMB7,
PSMD3, PSMD5, PSMD6, PSMD9, PSME3, PSPH, PSTPIP2, PTAR1, PTCD1, PTCD2, PTCD3, PTDSS1, PTEN, PTGES3, PTGFRN, PTGR2, PTMA, PTOV1, PTP4A2, PTPN13, PTPN9, PUM1, PUM3, PUS7, PUS7L,
PVT1, PXK, PXMP2, PYGL, PYGO2, QPRT, QRSL1, QTRT2, RAB10, RAB11B, RAB25, RAB27B, RAB28, RAB2B, RAB30, RAB35, RAB39B, RAB40C, RAB43, RAB4A, RAB4B, RAB4B-EGLN2, RAB5A, RAB7A, RABL2B,
RAD18, RAD23A, RAD23B, RAD50, RAD9A, RAF1, RALY, RANBP17, RANBP2, RANBP6, RARB, RASAL2, RASGEF1B, RASSF8, RB1CC1, RBBP6, RBBP7, RBBP8, RBKS, RBM23, RBM26-AS1, RBM28, RBM39, RBM4, RBM43,
RBM7, RBPMS, RCE1, RCL1, RCOR3, RECQL5, REEP2, RERE, REST, RETREG1, RETREG2, REV1, RFC1, RFC4, RFPL2, RFT1, RFX1, RFX3, RFX5, RFXANK, RGL2, RGMB, RGP1, RGS5, RGS9,
RHBDD3, RHOD, RHOT2, RHOV, RIC8B, RIDA, RIMS1, RINT1, RIOX1, RIPK2, RITA1, RLF, RLIM, RMDN3, RMND1, RMND5B, RMRP, RNASEH1, RNASEH1-DT, RNASEH2A, RNASEK, RNASEK-C17orf49, RNF11, RNF138, RNF139,
RNF141, RNF144B, RNF166, RNF182, RNF19A, RNF214, RNF43, RNF6, RNFT1, RNFT2, RNGTT, RNMT, RNU11, ROCK2, ROMO1, RP1-177G6.2, RP9, RP9P, RPE, RPGR, RPL19, RPL22, RPL27, RPL3, RPL35,
RPL36A, RPL36A-HNRNPH2, RPN2, RPP14, RPP40, RPPH1, RPRD2, RPS14, RPS16, RPS19BP1, RPS20, RPS25, RPS3, RPS6KB2, RPS7, RPTOR, RPUSD2, RRAD, RRAGA, RREB1, RRM1, RRM2, RRM2B, RRP1, RRP1B,
RRS1, RSAD1, RSBN1, RSBN1L, RSPO2, RSPO4, RSRP1, RTKN2, RTN4IP1, RTRAF, RUBCN, RUNDC1, RUNDC3B, RUSC2, RUVBL1, RWDD1, RWDD3, S100A13, S100PBP, S1PR2, SACM1L, SAFB2, SAMTOR, SANBR, SAR1B,
SARM1, SASH1, SASS6, SATL1, SAV1, SAXO2, SAYSD1, SC5D, SCAF1, SCAI, SCAMP1, SCAND3, SCARNA2, SCD, SCFD1, SCML1, SCN9A, SCRN3, SDAD1, SDCCAG8, SDHAP3, SDHD, SEC13, SEC14L4, SEC22A,
SEC22B, SEC23B, SEC24D, SECISBP2L, SELENOH, SELENOM, SELENOP, SELENOW, SENP3, SENP3-EIF4A1, SEPTIN11, SEPTIN6, SERPINI1, SERTAD1, SETD4, SETD5, SETDB1, SETX, SEZ6, SF3A1, SF3A3, SF3B2, SF3B3, SF3B6, SFPQ,
SFR1, SFRP2, SFT2D2, SFXN2, SGTA, SH2B1, SH3GL1, SH3GL2, SH3GLB1, SHISA7, SIGMAR1, SIRT4, SIRT6, SIX5, SKIC3, SKIL, SLBP, SLC12A2-DT, SLC15A1, SLC16A9, SLC18B1, SLC22A15, SLC25A17, SLC25A23, SLC25A3,
SLC25A36, SLC25A38, SLC25A39, SLC25A40, SLC25A5-AS1, SLC25A51, SLC29A1, SLC2A12, SLC30A4, SLC34A2, SLC35A5, SLC35D2, SLC35E2A, SLC35E2B, SLC35F4, SLC35G1, SLC35G2, SLC36A1, SLC37A2, SLC37A3, SLC38A1, SLC39A14, SLC44A1, SLC46A3, SLC60A2,
SLC6A4, SLC6A5, SLC7A11, SLC7A6OS, SLC9A1, SLC9B1, SLFN13, SLIT1, SLTM, SMAD5, SMAP2, SMARCAL1, SMARCD2, SMC3, SMC5, SMCR8, SMG5, SMG6, SMIM11, SMIM12, SMIM14, SMIM29, SMIM43, SMOC2, SMPD3,
SMPDL3B, SNAP29, SNAPC1, SNHG10, SNHG29, SNHG7, SNORD29, SNORD33, SNRPB, SNRPB2, SNRPD1, SNRPE, SNRPF, SNRPN, SNTB1, SNTG2, SNX16, SNX18, SNX19, SNX24, SNX4, SOAT1, SOCS2, SOCS4, SOD2,
SORD, SOS2, SOX11, SOX12, SOX4, SOX9, SPAG16, SPAG4, SPAG6, SPATA17, SPATA32, SPECC1, SPECC1L, SPEF2, SPG11, SPG21, SPHK2, SPIN2B, SPINT2, SPMIP4, SPNS1, SPOPL, SPRED2, SPRTN, SPSB2,
SPTLC1, SPTSSB, SPTY2D1, SQLE, SREBF2, SREK1IP1, SRF, SRP72, SRPK1, SRRD, SRRM3, SRRM4, SRRT, SRSF10, SRSF2, SRSF4, SRXN1, SS18, SS18L1, SSBP1, SSBP2, SSBP3, SSBP4, SSRP1, ST13,
ST3GAL1, ST3GAL3, ST6GAL2, ST7-AS1, STAG1, STAM, STAMBP, STARD7, STAT1, STAT2, STAT3, STAT5B, STEAP2, STEAP3, STEEP1, STIL, STK16, STK40, STMN2, STMN3, STOML1, STRAP, STUM, STX18, SUDS3,
SUMF2, SUMO1, SUPT4H1, SURF6, SUSD4, SUV39H1, SUV39H2, SYAP1, SYCE2, SYN1, SYNCRIP, SYNDIG1, SYNGAP1, SYNGR2, SYT14, SYTL4, SYVN1, TADA3, TAF12, TAF15, TAMM41, TANC1, TARDBP, TASOR2, TATDN2,
TATDN3, TBC1D13, TBC1D15, TBC1D17, TBC1D22A, TBC1D31, TBC1D32, TBC1D5, TBCE, TBCEL, TBK1, TBL1X, TBL1XR1, TBP, TBX3, TBXAS1, TCAIM, TCEA1, TCFL5, TCP11, TCP11L2, TDG, TDRD7, TEAD1, TEAD2,
TEAD4, TECPR1, TEFM, TEKT1, TENT2, TESMIN, TFAM, TFAP4, TFF3, TFIP11, TFPT, TGIF2, TGM2, TGS1, THAP1, THAP10, THAP4, THAP9, THOC1, THOC2, THOC5, THSD1P1, THSD7A, TIAL1, TIAM1,
TIGD4, TIMCC, TIMM17B, TIMM8B, TJP2, TK1, TLL2, TLR2, TM7SF3, TMC7, TMED2, TMED7, TMED7-TICAM2, TMEM106B, TMEM120B, TMEM121B, TMEM126B, TMEM131L, TMEM145, TMEM14A, TMEM167B, TMEM168, TMEM176B, TMEM179B, TMEM183A,
TMEM183BP, TMEM185A, TMEM219, TMEM222, TMEM260, TMEM263, TMEM268, TMEM39A, TMEM41A, TMEM50B, TMEM63C, TMEM65, TMEM72, TMEM79, TMEM97, TMEM9B, TMSB10, TNFAIP1, TNFSF13, TNPO1, TNPO3, TOB2, TOLLIP, TOMM34, TOP3B,
TOR1A, TOX4, TP53, TPD52L2, TPGS2, TPI1P2, TPK1, TPM2, TPP2, TPPP3, TPR, TPST1, TPT1, TRA2B, TRAF3IP2-AS1, TRAF7, TRAM1, TRAPPC10, TRAPPC3, TRAPPC5, TRAPPC8, TREX1, TRIAP1, TRIM13, TRIM44,
TRIM6-TRIM34, TRIM67, TRIP4, TRMT61B, TRNAU1AP, TRNT1, TSC22D4, TSFM, TSG101, TSKU, TSLIG3B, TSPAN4, TSR3, TSSK3, TST, TSTD2, TTBK2, TTC14, TTC23L, TTC32, TTC4, TTC8, TTC9B, TTK, TTLL7,
TTLL9, TUBA1C, TUBA4B, TUBA8, TUBB2A, TUBE1, TUBG2, TUBGCP2, TUBGCP3, TUBGCP4, TUFM, TULP3, TUT1, TVP23B, TWIST2, TWNK, TXNDC11, TXNDC12, TXNDC17, TXNL1, U2AF1, U2AF2, U2SURP, UBA1, UBA2,
UBALD1, UBAP1, UBB, UBC, UBE2A, UBE2B, UBE2D2, UBE2E3, UBE2F, UBE2F-SCLY, UBE2J2, UBE2L3, UBE2O, UBE2S, UBE2W, UBE2Z, UBE4A, UBFD1, UBOX5, UBR4, UBR5, UBTF, UBXN10, UBXN2A, UBXN7,
UCHL1, UCHL3, UCHL5, UFD1, UFL1, UFM1, UFSP2, UGGT2, UGP2, UHRF2, UIMC1, ULBP1, ULK2, ULK4, UNC5D, UNC79, UNK, UQCC3, UQCC6, UQCRC2, UQCRH, UQCRQ, URB1, URB2, UROD,
UROS, USO1, USP14, USP15, USP22, USP25, USP30, USP32, USP45, USP48, USP49, USPL1, UTP15, UTP25, UTP4, UXS1, VAMP4, VAT1, VAT1L, VDAC1, VDAC3, VEZF1, VGF, VGLL2, VIRMA,
VMA12, VPS26A, VPS26B, VPS28, VPS33A, VPS37A, VPS37D, VPS39, VPS45, VPS4B, VPS51, VPS53, VPS72, VRK2, VSIG10, VSTM2A, VTI1A, VWA3A, VWA5B1, WASF1, WASF2, WASHC2A, WASHC2C, WASHC2EP, WASHC5,
WASL, WBP4, WDFY1, WDHD1, WDPCP, WDR13, WDR25, WDR27, WDR31, WDR33, WDR35, WDR37, WDR47, WDR48, WDR62, WDR7, WDR76, WDR83, WDSUB1, WIPF3, WIPI2, WNK2, WRNIP1, WTAP, WWOX,
XBP1, XKR8, XKR9, XPNPEP3, XPO1, XPO5, XPO6, XRN1, XRN2, XRRA1, XTBD1, XYLB, YAE1, YAP1, YKT6, YPEL3, YTHDC1, YTHDF2, YWHAE, YWHAG, YY1AP1, ZAP70, ZBTB1, ZBTB17, ZBTB25,
ZBTB26, ZBTB3, ZBTB35, ZBTB37, ZBTB4, ZBTB40, ZBTB43, ZBTB49, ZBTB6, ZC2HC1A, ZC3H10, ZC3H18, ZC3H3, ZC3H7B, ZCCHC2, ZCCHC3, ZCCHC4, ZCCHC9, ZDHHC2, ZDHHC5, ZDHHC6, ZDHHC7, ZER1, ZFAND2A, ZFAND3,
ZFAND5, ZFP2, ZFP36L1, ZFP62, ZFPL1, ZFR, ZFYVE1, ZFYVE26, ZFYVE27, ZFYVE9, ZMIZ1, ZMYM2, ZMYM4, ZNF138, ZNF141, ZNF148, ZNF18, ZNF189, ZNF229, ZNF23, ZNF25, ZNF250, ZNF251, ZNF252P, ZNF252P-AS1,
ZNF264, ZNF271P, ZNF281, ZNF3, ZNF300, ZNF326, ZNF335, ZNF33B, ZNF34, ZNF341, ZNF354A, ZNF395, ZNF398, ZNF408, ZNF425, ZNF426, ZNF429, ZNF436-AS1, ZNF438, ZNF451, ZNF462, ZNF474, ZNF483, ZNF484, ZNF487,
ZNF500, ZNF501, ZNF513, ZNF518B, ZNF543, ZNF554, ZNF576, ZNF577, ZNF581, ZNF594, ZNF595, ZNF605, ZNF638, ZNF669, ZNF696, ZNF703, ZNF709, ZNF740, ZNF76, ZNF763, ZNF764, ZNF770, ZNF774, ZNF780B, ZNF787,
ZNF79, ZNF791, ZNF823, ZNF833P, ZNF839, ZNF843, ZNF879, ZSCAN16, ZSCAN30, ZSCAN9, ZSWIM2

Gene list: EP300 H1-hESC hg19
